Organism: Canis lupus familiaris
Source: Gene Ontology annotations
Aspect: molecular function
Further genes annotated only to more specific terms: 1804
Evidence codes: IBA biological aspect of ancestor; IEA electronic annotation

Genes annotated directly (1):
- FCN2 (ficolin 2): enables, IBA; IEA

Genes annotated directly: enables, IEA (7):
A0A8I3MNX6 CLEC4G GCKR GFPT1 GFPT2 GPI TREM2

GO term: carbohydrate derivative binding
Binding to a carbohydrate derivative.
Identifier: GO:0097367
Parent terms: is a binding
Child terms with annotated genes: lipopolysaccharide binding (24); nucleoside binding (5); glycosaminoglycan binding (102); chitin binding (6); galactoside binding (2); muramyl dipeptide binding (1); ribonucleotide binding (1626); purine deoxyribonucleotide binding (2); sialic acid binding (12); lysophosphatidic acid binding (8); proteoglycan binding (16); glycolipid binding (16); fructose-6-phosphate binding (5); lipoteichoic acid binding (3); ADP-D-ribose binding (1); poly-ADP-D-ribose binding (4)
